# X-linked severe combined immunodeficiency

Organism: Homo sapiens
Source: Alliance of Genome Resources disease annotations
Evidence codes: IAGP association of genotype and phenotype; IEA electronic annotation

A severe combined immunodeficiency that is a X-linked SCID that has material basis in mutations in genes encoding common gamma chain proteins shared by the interleukin (IL-2,4,7,9,16 and21) receptors resulting in a non-functional gamma chain, defective interleukin signalling, minimal or ascent T- and NK cells and non-functional B-cells.

Associated genes (1):
- IL2RG (interleukin 2 receptor subunit gamma): implicated, IAGP | implicated via orthology, IEA based on Il2rg (Mmu), Il2rg (Rno)

Identifier: DOID:0060013
Synonyms: gamma chain deficiency; IMD4; Immunodeficiency 4; SCIDX; SCID-X1; SCIDX1
Parent terms: is a X-linked recessive disease; is a severe combined immunodeficiency
